Organism: Homo sapiens
Source: Enrichr library ARCHS4 TFs Coexp
Set type: genes whose expression correlates most with the named gene across public RNA-seq samples
Resource: http://amp.pharm.mssm.edu/archs4

Genes (299):
ABL1, AC005943.2, ACIN1, ACTN4, AGPAT3, AKAP8L, AKT1, AKT1S1, ALYREF, ANAPC2, ANKRD52, AP1B1, AP3D1, APH1A, ARFGAP1, ARHGDIA, ARHGEF2, ATAD3A, ATF4, ATN1, ATP13A1, ATXN2L, ATXN7L3, AXIN1, B4GALT2,
BAG6, BAX, BAZ2A, BCL9L, BLTP2, BOP1, BRD2, BSG, BTBD2, CAPN15, CAPNS1, CARM1, CCAR2, CCDC71, CDC34, CDC37, CDK16, CENPB, CHERP, CHMP4B, CHTF8, CIC, CIZ1, CLASRP, CLCN7,
CLPTM1, CLUH, CNOT3, CPSF1, CPSF7, CSNK1G2, CTB-50L17.10, CTDNEP1, DAZAP1, DCAF15, DDX23, DDX54, DHX37, DHX38, DLST, DNM2, DOT1L, DUS1L, DVL1, EDC4, EEF2, EIF3B, EIF4G1, ELK1, EMD,
ERF, FAM168B, FBRS, FBRSL1, FBXL19, FGFRL1, FLII, FOXK2, FZR1, GANAB, GATAD2A, GBF1, GCN1, GIT1, GLYR1, GNB1, GNB2, GRINA, GSK3A, GTF3C1, GTPBP6, H1-10, H2AX, HCFC1, HDGF,
HIRA, HNRNPL, HNRNPUL1, HNRNPUL2, HNRNPUL2-BSCL2, ILF3, INCENP, INO80B-WBP1, INO80E, INPPL1, INTS1, IRAK1, IRF2BP1, ISY1-RAB43, KDM5C, KHSRP, KLF16, KLHL17, KMT2B, LARP1, LASP1, LDB1, LMNB1, LMNB2, LONP1,
LRFN4, LSM14B, MAP2K2, MAP7D1, MAPKAPK2, MARK2, MAZ, MBD3, MED15, MED25, MEN1, MGAT4B, MINK1, MLLT1, MOGS, MTA1, MTA2, MYBBP1A, NACC1, NCOR2, NDOR1, NELFB, NEURL4, NFE2L1, NOC2L,
NOP14, NOP9, NUCB1, NUP210, OGFR, PABPC4, PACS1, PBX2, PCNX3, PES1, PIEZO1, PIK3R2, PKM, PKN1, PLEKHM2, PLXNA1, POLR2A, POLRMT, POM121, POM121C, PPAN-P2RY11, PPP1R12C, PPP1R14B, PPP1R9B, PPP6R1,
PRKACA, PRKCSH, PRPF19, PRPF8, PRR12, PRRC2A, PRRC2B, PSMD3, PTBP1, PTPA, PTPN23, RAB1B, RAB35, RAB5C, RABL6, RAD23B, RAI1, RAPGEF1, RAVER1, RECQL4, RELA, REPIN1, REXO1, RNF187, RNF40,
RP11-958N24.1, RPL23AP42, RPS2, RPS6KA4, RPTOR, SART1, SBF1, SCAF1, SCRIB, SCYL1, SDF4, SEC16A, SENP3, SEPTIN9, SETD1A, SF1, SF3A1, SF3A2, SF3B2, SH3BP5L, SH3GL1, SKI, SLC1A5, SLC2A4RG, SLC39A7,
SLC4A2, SLC7A1, SMARCD1, SMARCD2, SMG5, SMPD4, SNAPC4, SND1, SNRNP200, SNRNP70, SPINDOC, SRCAP, SREBF2, SRF, SRM, SRRM2, SRRT, SSRP1, STK11, STRN4, SUPT5H, SUPT6H, SYMPK, SZRD1, TAF15,
TAOK2, TBC1D10B, TBC1D9B, TCF3, TELO2, TEX261, TFE3, TMEM250, TMEM259, TMEM63B, TNPO2, TRAF7, TRAPPC10, TRIM28, TRRAP, TTLL12, UBA1, UBALD1, UBE2M, UBE2S, UBQLN4, UBTF, ULK1, UPF1, USF2,
USP19, USP5, VARS1, WDR5, WDR81, WDTC1, WIZ, XAB2, YBX1, YKT6, ZBTB12, ZC3H7B, ZDHHC5, ZDHHC8, ZMIZ2, ZNF282, ZNF316, ZNF512B, ZNF598, ZNF646, ZNF703, ZNF768, ZNF787, ZNF865

Gene set: ZNF777 human tf ARCHS4 coexpression
